resistance to chemicals: increased (4-(hydroxyamino)quinoline N-oxide)
Saccharomyces cerevisiae S288C, Saccharomyces Genome Database phenotype annotations

Parent terms: is a resistance to chemicals: increased

Genes whose perturbation gives this phenotype (1):
- YRR1 (Yrr1p): reduction of function, classical genetics PMID:29208650
